Organism: Drosophila melanogaster
Source: Gene Ontology annotations
Aspect: biological process
Evidence codes: IEA electronic annotation

Genes annotated directly (1):
- APC4 (Anaphase Promoting Complex subunit 4): involved in, IEA

GO term: protein branched polyubiquitination
A protein ubiquitination process in which ubiquitin monomers are attached to a protein, and then ubiquitin polymers are formed by linkages between lysine residues at various positions of the ubiquitin monomers, forming branched linkages, such as K11/K48- or K11/K63-linked chains.
Identifier: GO:0141198
Parent terms: is a protein polyubiquitination
